# nucleoside-triphosphatase activity (GO:0017111)

Organism: Caenorhabditis elegans
Source: WormEnrichr library GO Molecular Function 2018
Set type: genes annotated to a Gene Ontology molecular function

Genes (148):
aex-6, arl-6, asna-1, B0207.6, bmk-1, C18B2.5, C30F12.2, C52B11.5, C56E6.2, cdc-42, cdc-48.1, cdc-48.2, cdc-48.3, ced-10, chw-1, crp-1, drh-3, drp-1, dyn-1, eat-3, eef-1A.1, egl-30, erfa-3, evl-20, F11F1.1,
F38A1.8, F54D1.6, figl-1, fzo-1, gex-4, gfm-1, glo-1, goa-1, gop-2, gpa-1, gpa-10, gpa-11, gpa-12, gpa-13, gpa-14, gpa-15, gpa-16, gpa-17, gpa-18, gpa-2, gpa-3, gpa-4, gpa-5, gpa-6, gpa-7,
gpa-8, gpa-9, gpc-1, gsa-1, hbs-1, him-6, hpo-18, hsp-1, hsp-3, hsp-4, hsp-6, hsp-70, hsp-90, K02F3.12, klp-11, klp-12, klp-13, klp-15, klp-16, klp-17, klp-18, klp-19, klp-20, klp-3, klp-4,
klp-6, klp-7, let-60, lex-1, mac-1, mei-1, mig-2, miro-1, mlh-1, mtg-1, myo-3, nsf-1, ntp-1, odr-3, ola-1, osm-3, pms-2, prx-1, prx-6, R05D3.6, R09E10.5, rab-1, rab-10, rab-11.1, rab-11.2,
rab-14, rab-18, rab-19, rab-21, rab-28, rab-3, rab-30, rab-33, rab-35, rab-37, rab-39, rab-5, rab-6.1, rab-6.2, rab-7, rab-8, rabr-1, rabr-2, rabr-3, rabr-4, rac-2, rad-51, raga-1, ragc-1, ral-1,
ran-1, rap-1, rho-1, rme-1, rpt-1, rsef-1, sar-1, smrc-1, spas-1, ssl-1, stc-1, tag-151, unc-104, unc-108, unc-116, unc-59, unc-61, vab-8, vps-4, Y61A9LA.10, Y71F9AR.2, Y71H2AM.12, zen-4
